ZNF843 (zinc finger protein 843)
Homo sapiens, ChEA3 tissue library, other lower GI

Content: genes co-expressed with the factor in samples of this tissue

Co-expressed genes (300):
SDCCAG8, PDCD5, CIRSR, WDR70, NMT2, TMA16, PUM3, NSRP1, FAM133B, TAF3, SFI1, EMX2, CWF19L2, EIF2S2, ZNF396, PMS2P7, ZNF90, ECI1, NRDE2, RPL30P11, CNPY2, MRPL1, SYF2, U47924.6, ABCF1,
GARRE1, KNOP1, ANAPC16, HAMP, CETN2, ISYNA1, GLB1L, SLC19A1, FBXL18, FRG1HP, E2F2, EIF3CL, TBCA, SPATS2, HNRNPM, TRAPPC5, RPS27L, NDUFA3, RP11-365D23.4, HMOX2, BRD3, NME3, RPS28, AIRIM, SNRPB2,
RSRC1, KRTCAP2, CYB5D2, TMA7, RBM8A, TRMT10B, H4C3, LENG1, GADD45GIP1, HSPBP1, AC016739.2, RPL32P3, APOBEC3D, METAP2, ZRSR2, PSMC1, TIMM44, HMGN3, EIF5B, RPL34, PHAX, RPP21, PET100, POLR2J3, RP11-449H3.3,
NKAP, CEBPZ, FRG1, TMEM161B, PDAP1, PAFAH1B3, BLOC1S1, RAB13, ZC3H13, H2AX, NMT1, QTGAL, FIP1L1, SRRM1, MRPS26, MPLKIP, TRAPPC4, PHPT1, DDX18, CCDC174, NDUFC1, RNASEH2A, MRPS15, NDUFV3, SNRPF,
MESD, TBX6, MRPS33, RPL36AL, RPL38, PFDN2, COPS7B, UQCRQ, RP11-452N17.1, RAD51D, TXNP4, VPS28, TMCO1, TMEM192, SNRNP27, MRPL57, RFC1, MRPS21, CTD-2369P2.12, RP11-251G23.2, COX7C, RBM34, SELENOS, GATD1, ENDOV,
NAA38, PQBP1, TRMT112, BRD4, HMGXB4, ATP5IF1, COMMD4, TCF25, SFSWAP, NSA2, LDLRAD2, RPL12P27, PSMC3, DMC1, MAPK9, MPG, NDUFS8, ATP5MG, ELOB, FSCN3, RSRC2, PRP4K, NUDT17, MEA1, MZT2B,
PFDN1, MPHOSPH6, CBX3, XRCC1, OST4, ATP5MF, MNS1, LSM7, NME6, CSNK2B, LYRM4, UQCC2, RPL37, TMEM223, PCLAF, AP4M1, U2AF1L4, MED19, CTD-2192J16.22, UPF2, SRP14, RSBN1L, ERICH1, CMSS1, RFX1,
CKLF, COX6B1, PSMG3, NENF, PHF20, TAF11, H2AC20, PMS2P1, RP1L1, SEM1, GEMIN6, OTUB1, FSAF1, YTHDC1, SELENOH, SLC75A1, CIAO3, DYNC2I1, NDUFB11, DNAJC19P9, ORAI2, BEX3, UQCR10, YIPF2, UQCRH,
MRPL41, COMMD6, SAP18, TBCC, MZT2A, DOC2A, VPS35L, CFDP1, CTC-559E9.13, TECR, SEZ6L2, ZNHIT1, RUVBL2, NDUFA2, DYNC1I2, MRPL52, POLR2I, CA5A, CTD-2006C1.13, POLR2L, DRG1, NDUFB8, POLR2J, NDUFS5, NUDC,
S100A13, EFNA4, SNU13, INO80B, GNPTG, PHYHD1, CRCP, ST6GALNAC2, SLC27A5, COX6C, FKBP2, NDUFB9, PHKG1, UQCR11, RANBP1, VKORC1, ENKD1, TCEAL9, TMEM258, CHRNE, SPACA6, SNRPD3, DPM3, IFITM3, RPS21,
PLTP, SPOUT1, CWC15, HMGB1P5, PTCD1, DDX27, RPL3P4, ZMAT2, TMSB4XP4, ELP6, SSR4, HIGD2A, RPL6, RPS9, MYL6B, TOMM40, IFT27, RPS15, AC010287.1, TOMM5, ATP5MC1, SCNM1, SNRPC, SELENOW, GTSE1,
ZCCHC17, ABC7-42404400C24.1, TPPP3, DDX10, CCDC34, AP5S1, TOMM7, UPF3B, TXNL4A, ARMCX7P, BSCL2, NUBP1, PFDN5, ANKRD16, TXN, ATP5PF, LSG1, NDUFA13, WDR54, TIMM8B, COPS6, C8orf82, MRPL40, PDCD11, RP11-30B1.1
